Transcription factor: TUBG1 (tubulin gamma 1)
Species: Homo sapiens
Database: TFLink, small- and large-scale evidence

Targets (6):
H3C1 BOLA1 H2BC5 FLOT1 H2BC21 QRICH1
